Gene set: TG(20:4(8Z,11Z,14Z,17Z)/22:5(4Z,7Z,10Z,13Z,16Z)/22:5(7Z,10Z,13Z,16Z,19Z))
Species: Homo sapiens
Database: Harmonizome dataset HMDB Metabolites of Enzymes
Link: http://www.hmdb.ca/metabolites/HMDB55648
Set type: metabolite
Association: protein-metabolite associations by manual literature curation
Measurement: association by literature curation

Genes (34):
- PNPLA3 (patatin like domain 3, 1-acylglycerol-3-phosphate O-acyltransferase)
- CPT1B (carnitine palmitoyltransferase 1B)
- LIPA (lipase A, lysosomal acid type)
- APOB (apolipoprotein B)
- APOC3 (apolipoprotein C3)
- APOA5 (apolipoprotein A5)
- DGAT1 (diacylglycerol O-acyltransferase 1)
- P4HB (prolyl 4-hydroxylase subunit beta)
- LIPC (lipase C, hepatic type)
- MOGAT3 (monoacylglycerol O-acyltransferase 3)
- APOA1 (apolipoprotein A1)
- APOA4 (apolipoprotein A4)
- MOGAT1 (monoacylglycerol O-acyltransferase 1)
- CPT1A (carnitine palmitoyltransferase 1A)
- PNLIPRP1 (pancreatic lipase related protein 1)
- LPL (lipoprotein lipase)
- APOE (apolipoprotein E)
- PLB1 (phospholipase B1)
- CES1 (carboxylesterase 1)
- MGLL (monoglyceride lipase)
- LIPF (lipase F, gastric type)
- CEL (carboxyl ester lipase)
- CPT2 (carnitine palmitoyltransferase 2)
- PNPLA4 (patatin like domain 4, phospholipase and triacylglycerol lipase)
- MOGAT2 (monoacylglycerol O-acyltransferase 2)
- LIPG (lipase G, endothelial type)
- PNLIP (pancreatic lipase)
- MTTP (microsomal triglyceride transfer protein)
- CETP (cholesteryl ester transfer protein)
- DGAT2 (diacylglycerol O-acyltransferase 2)
- CD36 (CD36 molecule (CD36 blood group))
- PNLIPRP2 (pancreatic lipase related protein 2 (gene/pseudogene))
- SLC27A1 (solute carrier family 27 member 1)
- LIPE (lipase E, hormone sensitive type)
